Organism: Homo sapiens
Source: Harmonizome dataset DISEASES Text-mining Gene-Disease Association Evidence Scores 2025
Set type: disease
Association: gene-disease associations from automated text-mining of biomedical literature
Measurement: association by text-mining

Genes (97):
ANO1, KCNJ13, COL2A1, TBX4, CLCA2, ATP4A, ATP12A, SOX9, WLS, LTBP4, GALNS, EEF1AKMT1, CLCA4, CLCA1, NKX2-1, FOXF1, IDS, ZNF723, TBX5, FRA10AC1, SHH, TUBB3, FGF10, GLI3, WNT7B,
HIRA, CHD7, FBN2, SPECC1L, CFTR, ROR2, ALG12, MOV10L1, PHOX2B, FOXJ1, ANO2, ZNF597, ARSB, ANO7, GLI2, FLNB, RAB3GAP2, ELN, NAA60, RAI1, CRP, BMP4, CHST3, SCGB2B2, ZNF398,
WNT2, FBN1, ZDHHC20, BARX1, TBX1, ITK, PTH, ZGPAT, TBX2, ZNF728, ALPL, FGF18, SLC26A2, LRRIQ4, THOC2, DNAL1, ACAN, TGFB1, MUC5AC, DPM3, GLI1, KRT5, NOTUM, WNT5A, CACNA1H,
ZNF98, SAP18, ZNF730, ZBTB21, IYD, SOX2, ALG11, PRTN3, DNAI1, TPRX1, ALB, LY6H, ADAMTSL2, XPO4, IHH, ALG1, TWIST2, DNAH5, MRPL57, SCGB3A2, SLC35D1, ITSN1

Set: Tracheomalacia
A tracheal disease characterized by flaccidity of the tracheal support cartilage. (Human Disease Ontology, DOID_0060313)
